chordate embryonic development
Sus scrofa, Gene Ontology annotations

The process whose specific outcome is the progression of the embryo over time, from zygote formation through a stage including a notochord and neural tube until birth or egg hatching.

Identifier: GO:0043009
Parent terms: is a embryo development ending in birth or egg hatching
Child terms with annotated genes: in utero embryonic development (37); somitogenesis (13); neural crest formation (10); neural tube development (29); embryonic skeletal system development (46); pharyngeal system development (11)
Aspect: biological process
Evidence codes: IBA biological aspect of ancestor; IEA electronic annotation

Genes annotated directly (1):
- CHD7 (chromodomain helicase DNA binding protein 7): involved in, IBA

Genes annotated directly: involved in, IEA (5):
CASP8 FGFR2 LRP6 PKD2 TRIP6

Further genes annotated to more specific terms (126):
WNT5A, HOXB3, BMP7, HOXD11, TMEM107, HOXA3, HOPX, SULF2, ZNF404, SOX9, SIX4, DVL1, FOXC1, DYNC2I1, SSBP3, FOXF1, GRHL2, HOXB4, PPP2R3A, HES1, SCRIB, MESP1, FOXI3, KAT5, PLK4,
FURIN, HOXD3, TBX18, CELSR1, NKX3-1, MARCKS, SOX10, HOXC9, HOXD9, KBTBD8, VPS54, PLXNA2, CRB2, DLX3, HOXA11, DLL1, TAF10, E2F7, IFITM5, GGNBP2, E2F8, UCMA, LRP2, SOX11, CTNNB1,
TCOF1, ADAM10, POU5F1, DSCAML1, PKD1, EIF4A3, HAND1, HDAC3, FUZ, DLX4, IRX5, WNT11, DSP, PTPRR, GCM1, PLXNB2, OSR1, CNOT3, ATF2, TFAP2C, ZPR1, VASP, TGFB1, HOXA2, PHACTR4,
ZP3, RBP4, DACT1, HOXC4, TMED2, DEAF1, DLX2, SULF1, PRICKLE1, NIPBL, TWIST1, HOXB9, COL1A1, CHRD, EDNRA, TFEB, ATP6AP2, TRAF6, KLHL12, FOXB1, IGF2, LHX1, PDGFRA, HOXA4, GSC,
NOLC1, FOXC2, RLN2, DLX1, HOXA9, GATA3, HINFP, TRIM71, HAND2, RALA, DLX6, HEY2, ALX1, SEMA4C, HOXA1, MESP2, ISL1, SEMA3C, EDN1, HOXC11, MTHFD1L, CNOT1, DLX5, HORMAD1, SRF,
HOXD4
